Gene set: macroautophagy (GO:0016236)
Species: Caenorhabditis elegans
Database: WormEnrichr library GO Biological Process AutoRIF Predicted zscore
Set type: genes predicted for the term from their co-expression with genes already linked to it

Genes (200):
fbxa-24, C35E7.4, frm-7, magu-2, sdn-1, madd-2, hif-1, syx-2, baz-2, toca-1, nhr-4, Y97E10AR.1, epc-1, Y39G10AR.11, sek-1, ldb-1, nhr-49, nipi-3, jip-1, let-526, rig-1, skr-21, scd-1, nhr-20, cbp-1,
cnb-1, M02E1.1, mig-10, ceh-20, nhl-3, pac-1, fbxl-1, puf-9, B0546.4, R05G6.10, W03G11.4, mnk-1, magi-1, epn-1, egl-27, hda-4, unc-73, ndrr-2, unc-94, ctn-1, C33D9.5, swan-2, ogt-1, Y44A6C.1, memo-1,
nrx-1, C17H11.6, F33G12.6, nosr-1, plx-2, gpb-1, nhr-46, pkn-1, lgg-2, sup-37, daf-19, unc-51, egl-30, klc-2, Y43F8C.3, Y43F8B.2, unc-2, C46H11.10, T14B1.1, cst-1, hpk-1, K09F5.6, bug-1, dpy-27, hlh-30,
jmjd-3.1, miz-1, daf-3, C14A11.2, nurf-1, F53C3.4, pxd-1, gmeb-1, F57A8.1, skr-19, C16H3.3, F53C3.5, syd-9, M03C11.1, K10C3.4, C05E11.3, ags-3, coh-1, syd-1, nsy-1, gpa-7, lgl-1, mbk-2, nhr-1, T19C3.4,
lin-59, ZK484.3, T28B11.1, F26F12.3, pef-1, fkh-7, pmk-3, pqn-53, daf-1, ceh-58, vab-3, ZK287.1, gid-2, cdc-14, snx-27, T28B8.1, rgs-1, B0250.12, F59C12.3, fmil-1, F57G12.1, atf-7, ttyh-1, nlr-1, F20C5.6,
unc-84, gei-4, F10E7.9, unc-70, K02A6.3, B0228.6, ckr-2, ftt-2, ain-2, F53C3.6, C13E3.1, dpy-21, Y54G2A.26, dct-1, dsh-1, M01B2.10, zag-1, pmk-2, aex-3, ncx-3, sax-1, R06C1.6, sma-9, pes-4, mfb-1,
soem-1, toe-4, clp-4, cls-3, let-60, cey-1, ptp-3, vhp-1, M163.1, nhr-88, ksr-1, ptp-1, grk-1, F54C8.6, F25F8.1, cpna-5, F54B11.5, F58D5.5, sqst-1, ddr-2, dlg-1, ckk-1, ZC443.3, W06H8.6, attf-4,
lin-66, mig-38, F38B7.3, zfp-1, spc-1, dip-2, unc-103, somi-1, R04E5.8, unc-108, nhr-32, F21C10.3, flcn-1, dep-1, adm-2, olrn-1, cit-1.2, nhr-3, daf-5, kpc-1, C29H12.6, rgs-6, sup-12, jnk-1, C24A8.6
